C2CD2
Homo sapiens, miEAA, NPInter mature

microRNAs (27):
hsa-miR-373-3p, hsa-miR-93-3p, hsa-miR-520c-3p, hsa-miR-106a-3p, hsa-miR-526b-3p, hsa-miR-20a-3p, hsa-miR-9-3p, hsa-miR-520b-3p, hsa-miR-17-3p, hsa-miR-193b-3p, hsa-miR-520a-3p, hsa-miR-20b-3p, hsa-miR-302d-3p, hsa-miR-449b-3p, hsa-miR-302e, hsa-miR-711, hsa-miR-302a-3p, hsa-miR-934, hsa-miR-520d-3p, hsa-miR-580-3p, hsa-miR-520e-3p, hsa-miR-302b-3p, hsa-miR-302c-3p, hsa-miR-449a, hsa-miR-372-3p,
hsa-miR-519d-3p, hsa-miR-106b-3p
